Set: surface structure
Species: Danio rerio
Database: FishEnrichr library Anatomy GeneRIF Predicted zscore
Set type: genes predicted for the term from their co-expression with genes already linked to it

Genes (51):
- col4a5 (collagen type IV alpha 5 chain)
- mmp11a (matrix metallopeptidase 11a)
- fras1 (Fraser extracellular matrix complex subunit 1)
- lamb1a (laminin subunit beta 1a)
- dld (deltaD)
- and1 (actinodin1)
- adgrg6 (adhesion G protein-coupled receptor G6)
- gpc4 (glypican 4)
- notch3 (notch receptor 3)
- itga8 (integrin subunit alpha 8)
- crabp2a (cellular retinoic acid binding protein 2, a)
- yap1 (Yes1 associated transcriptional regulator)
- fbn3 (fibrillin 3)
- prrx1b (paired related homeobox 1b)
- vcanb (versican b)
- tp63 (tumor protein p63)
- tfap2c (transcription factor AP-2 gamma (activating enhancer binding protein 2 gamma))
- fgfr2 (fibroblast growth factor receptor 2)
- gli2b (GLI family zinc finger 2b)
- boc (BOC cell adhesion associated, oncogene regulated)
- alcamb (activated leukocyte cell adhesion molecule b)
- col4a6 (collagen, type IV, alpha 6)
- hoxd4a (homeobox D4a)
- frem3 (Fras1 related extracellular matrix 3)
- fgfr1a (fibroblast growth factor receptor 1a)
- gli1 (GLI family zinc finger 1)
- ptch2 (patched 2)
- cemip2 (cell migration inducing hyaluronidase 2)
- jupa (junction plakoglobin a)
- col12a1a (collagen, type XII, alpha 1a)
- sec31a (SEC31 homolog A, COPII coat complex component)
- frem1b (Fras1 related extracellular matrix 1b)
- smo (smoothened, frizzled class receptor)
- net1 (neuroepithelial cell transforming 1)
- thbs4b (thrombospondin 4b)
- and2 (actinodin2)
- sulf1 (sulfatase 1)
- vangl2 (VANGL planar cell polarity protein 2)
- gli2a (GLI family zinc finger 2a)
- cfl1l (cofilin 1 (non-muscle), like)
- pax9 (paired box 9)
- cdon (cell adhesion associated, oncogene regulated)
- hmcn2 (hemicentin 2)
- lama1 (laminin subunit alpha 1)
- twist3 (twist3)
- dlx3b (distal-less homeobox 3b)
- frem2a (FRAS1 related extracellular matrix 2a)
- wnt5b (wingless-type MMTV integration site family, member 5b)
- wls (Wnt ligand secretion mediator)
- meox1 (mesenchyme homeobox 1)
- greb1 (growth regulating estrogen receptor binding 1)
